# intracellular pH elevation

Organism: Homo sapiens
Source: Harmonizome dataset GO Biological Process Annotations 2023
Set type: biological process
Association: gene-biological process associations from curated gene annotations
Measurement: association by literature curation

Any process that increases the internal pH of a cell, measured by the concentration of the hydrogen ion. (Gene Ontology, GO_0051454)

Genes (8):
- CFTR (CF transmembrane conductance regulator)
- CLN3 (CLN3 lysosomal/endosomal transmembrane protein, battenin)
- NOX1 (NADPH oxidase 1)
- OCA2 (OCA2 melanosomal transmembrane protein)
- SLC26A3 (solute carrier family 26 member 3)
- SLC26A6 (solute carrier family 26 member 6)
- SLC45A2 (solute carrier family 45 member 2)
- TMEM175 (transmembrane protein 175)

Link: http://amigo.geneontology.org/amigo/term/GO_0051454
